Organism: Mus musculus
Source: Gene Ontology annotations
Aspect: biological process
Evidence codes: IEA electronic annotation; ISO sequence orthology; ISS sequence or structural similarity

Genes annotated directly (2):
- Nudt16 (nudix hydrolase 16): involved in, ISS
- Kat2b (K(lysine) acetyltransferase 2B): involved in, ISS; IEA; ISO

GO term: negative regulation of rRNA processing
Any process that stops, prevents, or reduces the frequency, rate or extent of rRNA processing.
Identifier: GO:2000233
Parent terms: is a negative regulation of gene expression; is a negative regulation of RNA metabolic process; is a negative regulation of ribosome biogenesis; is a regulation of rRNA processing
Regulates: negatively regulates rRNA processing
